Organism: Homo sapiens
Source: Harmonizome dataset GeneRIF Biological Term Annotations
Set type: biological term
Association: gene-biological term associations from literature-supported statements describing functions of genes
Measurement: association by literature curation

Genes (10):
- ACE (angiotensin I converting enzyme)
- CORIN (corin, serine peptidase)
- CRP (C-reactive protein)
- CYP11B2 (cytochrome P450 family 11 subfamily B member 2)
- FLNA (filamin A)
- GGT1 (gamma-glutamyltransferase 1)
- NPPB (natriuretic peptide B)
- TNNT2 (troponin T2, cardiac type)
- TTR (transthyretin)
- UTS2 (urotensin 2)

Gene list: echocardiographic
